biliary atresia
Rattus norvegicus, Rat Genome Database disease ontology annotations

A cholestasis characterized by blockage of the ducts that carry bile from the liver to the gallbladder.

Identifier: DOID:13608
Synonyms: atresia of bile duct; congenital biliary atresia; extrahepatic biliary atresia; Familial Extrahepatic Biliary Atresia; idiopathic extrahepatic biliary atresia
Parent terms: is a cholestasis; is a bile duct disease; is a Digestive System Abnormalities
Evidence codes: IEP expression pattern; ISO sequence orthology; ISS sequence or structural similarity

Genes annotated directly (20):
- Adipoq (adiponectin, C1Q and collagen domain containing): ISO PMID:21356120
- Cd14 (CD14 molecule): disease progression, ISO PMID:21172039
- Dlk1 (delta like non-canonical Notch ligand 1): ISO PMID:14743499
- Galt (galactose-1-phosphate uridylyltransferase): ISO from ClinVar PMID:10070616
- Ggt1 (gamma-glutamyltransferase 1): disease progression, ISO PMID:29056230
- Gli2 (GLI family zinc finger 2): disease progression, ISO PMID:25746691
- Gys2 (glycogen synthase 2): ISO from ClinVar PMID:16199547
- Hamp (hepcidin antimicrobial peptide): ISO from CTD PMID:16627878
- Icam1 (intercellular adhesion molecule 1): susceptibility, ISO PMID:18401716
- Il18 (interleukin 18): ISO PMID:10726686 | susceptibility, ISO PMID:30059753
- Jag1 (jagged canonical Notch ligand 1): ISO from ClinVar PMID:11180599
- Mir145 (microRNA 145): IEP PMID:28902846
- Mir155 (microRNA 155): ISO PMID:27817193; ISO PMID:28355202
- Pten (phosphatase and tensin homolog): ISO PMID:25487473
- Shh (sonic hedgehog signaling molecule): disease progression, ISO PMID:25746691
- Sox17 (SRY-box transcription factor 17): ISS from MouseDO
- Spint1 (serine peptidase inhibitor, Kunitz type 1): disease progression, ISO PMID:21898507
- Spint2 (serine peptidase inhibitor, Kunitz type, 2): ISO PMID:21898507
- Spp1 (secreted phosphoprotein 1): ISO PMID:15845635
- Tgfb1 (transforming growth factor, beta 1): treatment, ISO PMID:30686515
